# TG(18:3(6Z,9Z,12Z)/20:4(5Z,8Z,11Z,14Z)/22:4(7Z,10Z,13Z,16Z))

Organism: Homo sapiens
Source: Harmonizome dataset HMDB Metabolites of Enzymes
Set type: metabolite
Association: protein-metabolite associations by manual literature curation
Measurement: association by literature curation

Genes (34):
APOA1, APOA4, APOA5, APOB, APOC3, APOE, CD36, CEL, CES1, CETP, CPT1A, CPT1B, CPT2, DGAT1, DGAT2, LIPA, LIPC, LIPE, LIPF, LIPG, LPL, MGLL, MOGAT1, MOGAT2, MOGAT3,
MTTP, P4HB, PLB1, PNLIP, PNLIPRP1, PNLIPRP2, PNPLA3, PNPLA4, SLC27A1

Link: http://www.hmdb.ca/metabolites/HMDB53116
